innervation
Mus musculus, Gene Ontology annotations

The process in which a nerve invades a tissue and makes functional synaptic connection within the tissue.

Identifier: GO:0060384
Parent terms: is a multicellular organismal process; part of nerve development
Child terms with annotated genes: axonogenesis involved in innervation (11); synapse assembly involved in innervation (2)
Aspect: biological process
Evidence codes: IDA direct assay; IEA electronic annotation; IGI genetic interaction; IMP mutant phenotype; ISO sequence orthology

Genes annotated directly (23):
- Adarb1 (adenosine deaminase, RNA-specific, B1): acts upstream of or within, IMP PMID:20826656
- Ark2c (arkadia (RNF111) C-terminal like ring finger ubiquitin ligase 2C): acts upstream of or within, IMP PMID:23610558
- Chd7 (chromodomain helicase DNA binding protein 7): acts upstream of or within, IMP (occurs in heart) PMID:26102480
- Epha4 (Eph receptor A4): acts upstream of or within, IMP PMID:29518482
- Fbxo45 (F-box protein 45): acts upstream of or within, IMP PMID:19398581
- Gabra5 (gamma-aminobutyric acid type A receptor subunit alpha 5): involved in, IMP PMID:17021187
- Gabrb2 (gamma-aminobutyric acid type A receptor subunit beta 2): involved in, IMP PMID:17021187
- Gabrb3 (GABRB3, gamma-aminobutyric acid type A receptor subunit beta 3): involved in, IMP PMID:17021187
- Isl1 (ISL1 transcription factor, LIM/homeodomain): involved in, IMP PMID:18849985
- Lrig1 (leucine-rich repeats and immunoglobulin-like domains 1): acts upstream of or within, IGI with Lrig2 (occurs in cochlea) PMID:24086156
- Lrig2 (leucine-rich repeats and immunoglobulin-like domains 2): acts upstream of or within, IGI with Lrig1 (occurs in cochlea) PMID:24086156
- Ntf5 (neurotrophin 5): acts upstream of or within, IDA PMID:24378336
- Ntrk1 (neurotrophic tyrosine kinase, receptor, type 1): acts upstream of or within, IMP PMID:24760869
- Pou4f1 (POU domain, class 4, transcription factor 1): acts upstream of or within, IMP PMID:19906978
- Prkcg (protein kinase C, gamma): involved in, IMP PMID:8548809
- Ret (ret proto-oncogene): involved in, ISO; IEA
- Serpine2 (serine (or cysteine) peptidase inhibitor, clade E, member 2): acts upstream of or within, IMP PMID:17409231
- Slitrk6 (SLIT and NTRK-like family, member 6): acts upstream of or within, IMP PMID:19936227
- Sulf1 (sulfatase 1): involved in, IGI with Sulf2 PMID:17720696
- Sulf2 (sulfatase 2): involved in, IGI with Sulf1 PMID:17720696
- Unc13a (unc-13 homolog A): acts upstream of or within, IGI with Unc13b PMID:15988013 | involved in, IEA
- Unc13b (unc-13 homolog B): acts upstream of or within, IGI with Unc13a PMID:15988013 | involved in, IEA
- Vcam1 (vascular cell adhesion molecule 1): involved in, ISO

Further genes annotated to more specific terms (11):
Ednra Sema3a Nptx1 Edn1 Col25a1 Npr2 Ece1 Nrp1 Itga4 Fgfr3 Lrit3
